arginase activity
Mus musculus, Gene Ontology annotations

Catalysis of the reaction: L-arginine + H2O = L-ornithine + urea.

Identifier: GO:0004053
Parent terms: is a hydrolase activity, acting on carbon-nitrogen (but not peptide) bonds, in linear amidines
Aspect: molecular function
Evidence codes: IBA biological aspect of ancestor; IDA direct assay; IEA electronic annotation; ISO sequence orthology; ISS sequence or structural similarity

Genes annotated directly (3):
- Agmat (agmatinase): enables, IEA; ISS; ISO
- Arg1 (arginase, liver): enables, IDA PMID:9502196; IEA; IBA; ISO
- Arg2 (arginase type II): enables, IEA; ISS; IBA; ISO; 1 more
